Gene set: response to axon injury (GO:0048678)
Species: Caenorhabditis elegans
Database: WormEnrichr library Coexpression Predicted GO Biological Process 2018
Set type: genes predicted for the term from their co-expression with genes already linked to it

Genes (182):
aat-5, abts-3, ace-2, acy-1, acy-3, aex-3, apa-2, apl-1, asd-2, atgp-1, avr-14, B0198.3, bar-1, blmp-1, bug-1, camt-1, catp-1, cca-1, ccb-1, ccch-1, cdk-14, cdka-1, ceh-18, cfi-1, che-12,
che-3, ckr-2, clip-1, clp-4, cpna-5, daf-5, deb-1, dep-1, dgk-1, dlk-1, dop-5, dyc-1, dyn-1, dys-1, eff-1, egl-10, egl-13, egl-15, egl-19, egl-2, egl-30, egl-44, egl-8, eps-8, exc-5,
exc-7, F10E7.9, F21D12.3, F43B10.1, F54D1.6, fbxl-1, feh-1, fos-1, frm-3, gar-3, gbb-1, gid-2, gpa-7, gpb-1, gpcp-1, gsa-1, hda-4, hif-1, hlb-1, hlh-30, ist-1, jac-1, jmjd-3.1, jnk-1, jph-1,
kcc-2, kgb-1, kin-1, kin-2, kin-20, kin-29, kin-36, klc-2, klu-1, ldb-1, let-756, lgc-39, lin-14, lin-18, lin-2, lin-59, mab-31, madd-2, mca-2, mef-2, mgl-2, mlk-1, mrp-1, ncr-1, nep-2,
nhr-3, nhx-4, nlg-1, olrn-1, pac-1, pat-12, pat-2, pde-4, pdfr-1, pkc-1, plc-1, plx-2, pry-1, ptl-1, ptp-3, qui-1, ras-1, rbf-1, rei-2, rfip-1, rig-6, rpl-11.2, rpm-1, rrc-1, sad-1,
saeg-1, sek-1, sem-4, set-30, shn-1, slo-1, sma-9, snf-11, soc-2, sup-12, sup-37, svh-5, syd-1, syg-1, syx-2, tag-180, tag-343, tax-6, tmc-1, toca-1, tom-1, tpa-1, tub-2, twk-8, uig-1,
unc-10, unc-103, unc-104, unc-13, unc-14, unc-16, unc-18, unc-2, unc-36, unc-41, unc-43, unc-44, unc-49, unc-51, unc-53, unc-64, unc-68, unc-7, unc-70, unc-73, unc-79, unc-80, unc-82, unc-83, unc-9,
unc-96, vhp-1, zag-1, ZC190.4, zfh-2, zfp-1, zoo-1
